regulation of endoplasmic reticulum stress-induced eIF2 alpha phosphorylation (GO:0060734)
Homo sapiens, miEAA, GO Annotations indirect mature

microRNAs (4):
hsa-miR-192-5p, hsa-miR-335-5p, hsa-miR-215-5p, hsa-miR-26b-5p
